Organism: Homo sapiens
Source: Harmonizome dataset DisGeNET Gene-Phenotype Associations
Set type: phenotype
Association: gene-phenotype associations curated from genetic association studies
Measurement: genetic association by data aggregation from genome-wide association and other genetic association studies

Genes (1):
- CFTR (CF transmembrane conductance regulator)

Set: Bronchiectasis
A bronchial disease that is a chronic inflammatory condition of one or more bronchi or bronchioles marked by dilatation and loss of elasticity of the walls resulting from damage to the airway wall leading to the formation of small sacs on the bronchial wall and impairment of cilia mobility in the lung. Inflammation of the bronchial wall increases mucus secretion which serves as a breeding ground for bacteria. Bronchiectasis is caused by repeated respiratory infections, immune deficiency disorders, hereditary disorders (cystic fibrosis or primary ciliary dyskinesia), mechanical factors (inhaled object or a lung tumor) or inhaling toxic substances. (Human Disease Ontology, DOID_9563)
Link: https://www.disgenet.org/browser/0/1/0/C2749757
